Organism: Homo sapiens
Source: Gene Ontology annotations
Aspect: cellular component
Evidence codes: IBA biological aspect of ancestor; IDA direct assay; IEA electronic annotation; ISS sequence or structural similarity

Genes annotated directly (18):
- AKAP4 (A-kinase anchoring protein 4): located in, IDA PMID:30745215
- CAPZB (capping actin protein of muscle Z-line subunit beta): located in, IEA
- CCDC159 (coiled-coil domain containing 159): is active in, IEA | located in, ISS
- CCDC34 (coiled-coil domain containing 34): located in, IDA
- CEP112 (centrosomal protein 112): is active in, IEA
- CEP128 (centrosomal protein 128): located in, IDA PMID:35296684
- CFAP221 (cilia and flagella associated protein 221): located in, IDA
- CFAP47 (cilia and flagella associated protein 47): located in, IDA PMID:33472045
- CNTLN (centlein): is active in, IEA
- FSIP2 (fibrous sheath interacting protein 2): located in, IDA PMID:30745215
- IFT88 (intraflagellar transport 88): located in, ISS
- PMFBP1 (polyamine modulated factor 1 binding protein 1): is active in, IBA | located in, IDA; IDA PMID:30032984; IEA
- PRKAR1A (protein kinase cAMP-dependent type I regulatory subunit alpha): located in, IEA
- SPATA6 (spermatogenesis associated 6): is active in, IBA | located in, IEA; ISS
- SPATA6L (spermatogenesis associated 6 like): located in, IEA
- SPATC1L (spermatogenesis and centriole associated 1 like): is active in, IBA | located in, IEA
- SUN5 (Sad1 and UNC84 domain containing 5): located in, IDA PMID:27640305; ISS
- TEKT2 (tektin 2): located in, IDA

Genes annotated directly: located in, ISS; IEA (4):
SEPTIN12 CCDC146 DNAJB13 CCDC42

GO term: sperm head-tail coupling apparatus
A centrosome-based structure consisting of two cylindrical microtubule-based centrioles and associated components which anchors the flagellum to the sperm head.
Identifier: GO:0120212
Synonyms: head-tail coupling apparatus
Parent terms: is a cellular anatomical structure
